progressive myoclonus epilepsy 5
Homo sapiens, Rat Genome Database disease ontology annotations

This disease is a neurological disorder characterized by early-onset progressive ataxia associated with myoclonic seizures, generalized tonic-clonic seizures (which are often sleep-related), and sometimes mild intellectual disability.

Identifier: DOID:9008631
Synonyms: EPM5; PME type 5; PROGRESSIVE MYOCLONIC EPILEPSY TYPE 5; Progressive myoclonus epilepsy type 5
Parent terms: is a progressive myoclonus epilepsy
Evidence codes: IAGP association of genotype and phenotype

Genes annotated directly (5):
- POLG (DNA polymerase gamma, catalytic subunit): IAGP from ClinVar PMID:11431686; IAGP from ClinVar PMID:11555352; IAGP from ClinVar PMID:12210792; 22 more
- POLGARF (POLG alternative reading frame): IAGP from ClinVar PMID:16199547
- PRICKLE2 (prickle planar cell polarity protein 2): IAGP from ClinVar PMID:17576681; IAGP from ClinVar PMID:25741868; IAGP from ClinVar PMID:28492532
- PRICKLE2-AS1 (PRICKLE2 antisense RNA 1): IAGP from ClinVar PMID:28492532
- TWNK (twinkle mtDNA helicase): IAGP from ClinVar; IAGP from ClinVar PMID:25741868; IAGP from ClinVar PMID:28492532
